Gene set: neuronal cell body membrane
Species: Homo sapiens
Database: Harmonizome dataset GO Cellular Component Annotations 2015
Description: The plasma membrane of a neuron cell body - excludes the plasma membrane of cell projections such as axons and dendrites. (Gene Ontology, GO_0032809)
Link: http://amigo.geneontology.org/amigo/term/GO:0032809
Set type: cellular component

Genes (12):
- CX3CR1 (C-X3-C motif chemokine receptor 1)
- DAB2IP (DAB2 interacting protein)
- KCNA2 (potassium voltage-gated channel subfamily A member 2)
- CADM2 (cell adhesion molecule 2)
- KCNC2 (potassium voltage-gated channel subfamily C member 2)
- GABRA5 (gamma-aminobutyric acid type A receptor subunit alpha5)
- KCNC3 (potassium voltage-gated channel subfamily C member 3)
- KCNB1 (potassium voltage-gated channel subfamily B member 1)
- TACR3 (tachykinin receptor 3)
- KCNC1 (potassium voltage-gated channel subfamily C member 1)
- SLC4A8 (solute carrier family 4 member 8)
- KCND2 (potassium voltage-gated channel subfamily D member 2)
